Compound: NIBR-17
Species: Homo sapiens
Database: Probes & Drugs

Targets (6):
- MTOR (mechanistic target of rapamycin kinase): biochemical pActivity 5.4
- PI4KB (phosphatidylinositol 4-kinase beta): biochemical pActivity 5.3
- PIK3CA (phosphatidylinositol-4,5-bisphosphate 3-kinase catalytic subunit alpha): cellular pActivity 7.05
- PIK3CB (phosphatidylinositol-4,5-bisphosphate 3-kinase catalytic subunit beta): biochemical pActivity 7.04
- PIK3CD (phosphatidylinositol-4,5-bisphosphate 3-kinase catalytic subunit delta): biochemical pActivity 7.7
- PIK3CG (phosphatidylinositol-4,5-bisphosphate 3-kinase catalytic subunit gamma): biochemical pActivity 8.05
